MP_ABNORMAL_VITELLINE_VEIN_MORPHOLOGY
Mus musculus, MSigDB 2026.2.Mm, Mammalian Phenotype Ontology

any structural anomaly of the paired veins that carry blood from the yolk sac back to the embryo

Exact source: MP:0010666

Members (34):
- 1700067K01Rik (RIKEN cDNA 1700067K01 gene)
- 4933434E20Rik
- Adamts3 (ADAM metallopeptidase with thrombospondin type 1 motif 3)
- Atg16l1 (autophagy related 16 like 1)
- Atp11a (ATPase, class VI, type 11A)
- B9d2 (B9 protein domain 2)
- Cbx6 (chromobox 6)
- Cd2bp2 (CD2 cytoplasmic tail binding protein 2)
- Celf4 (CUGBP, Elav-like family member 4)
- Chst11 (carbohydrate sulfotransferase 11)
- Chtop (chromatin target of PRMT1)
- Cmip (c-Maf inducing protein)
- Cog6 (component of oligomeric golgi complex 6)
- Coro1c (coronin, actin binding protein 1C)
- Crim1 (cysteine rich transmembrane BMP regulator 1)
- H13 (histocompatibility 13)
- Morc2a (microrchidia 2A)
- Mrtfb (myocardin related transcription factor B)
- Nxn (nucleoredoxin)
- Pdzk1 (PDZ domain containing 1)
- Polb (polymerase (DNA directed), beta)
- Prmt7 (protein arginine N-methyltransferase 7)
- Prrc2b (proline-rich coiled-coil 2B)
- Psph (phosphoserine phosphatase)
- Rala (Ras like proto-oncogene A)
- Rpgrip1l (Rpgrip1-like)
- Setd5 (SET domain containing 5)
- Sh3pxd2a (SH3 and PX domains 2A)
- Slc25a20 (solute carrier family 25 (mitochondrial carnitine/acylcarnitine translocase), member 20)
- Traf6 (TNF receptor-associated factor 6)
- Trim45 (tripartite motif-containing 45)
- Vegfa (vascular endothelial growth factor A)
- Xpnpep1 (X-prolyl aminopeptidase (aminopeptidase P) 1, soluble)
- Zmynd11 (zinc finger, MYND domain containing 11)
